mRNA catabolic process
Gallus gallus, Gene Ontology annotations

The chemical reactions and pathways resulting in the breakdown of mRNA, messenger RNA, which is responsible for carrying the coded genetic 'message', transcribed from DNA, to sites of protein assembly at the ribosomes.

Identifier: GO:0006402
Synonyms: mRNA breakdown; mRNA catabolism; mRNA degradation
Parent terms: is a RNA catabolic process; is a negative regulation of gene expression; is a mRNA metabolic process
Child terms with annotated genes: nuclear-transcribed mRNA catabolic process (74); mitochondrial mRNA catabolic process (3); polyadenylation-dependent mRNA catabolic process (1); polyuridylation-dependent mRNA catabolic process (3)
Aspect: biological process
Evidence codes: IBA biological aspect of ancestor; IEA electronic annotation; ISS sequence or structural similarity

Genes annotated directly (4):
- METTL16 (methyltransferase like 16): involved in, ISS
- RIDA (reactive intermediate imine deaminase A homolog): involved in, IBA; IEA
- AGO3 (argonaute 3, RISC catalytic component): involved in, IEA; ISS
- AGO4 (argonaute 4, RISC catalytic component): involved in, IEA; ISS

Genes annotated directly: involved in, IEA (13):
- NUDT12 (nudix hydrolase 12)
- CNOT9 (CCR4-NOT transcription complex subunit 9)
- EXOSC3 (exosome component 3)
- ZC3H12A (zinc finger CCCH-type containing 12A)
- ZFP36L2 (ZFP36 like 2 zinc finger CCCH-type)
- PNPT1 (polyribonucleotide nucleotidyltransferase 1)
- YTHDF2 (YTH domain family, member 2)
- BICC1 (BicC family RNA binding protein 1)
- EXOSC5 (exosome component 5)
- XRN1 (5'-3' exoribonuclease 1)
- PARN (poly(A)-specific ribonuclease)
- SKIV2L (Ski2 like RNA helicase)
- DCP2 (decapping mRNA 2)

Genes annotated directly: involved in, IBA (4):
ANGEL2, CNOT10, DIS3L, DIS3L2

Shown not to apply (1):
- NUDT16L1 (nudix hydrolase 16 like 1): involved in, IBA

Further genes annotated to more specific terms (68):
AGO1 ATM CNOT1 CNOT4 CNOT7 CNOT8 CSDE1 CTIF DCP1A DCP1B DCPS DDX5 DHX34 DIS3 EDC3 EDC4 EXOSC1 EXOSC10 EXOSC2 EXOSC6 EXOSC8 GDPD1 HNRNPM LOC422214 LSM1
LSM4 MAGOH MRTO4 MTPAP MYEF2 N4BP2 NBAS NCBP1 NOCT PABPN1L PAN2 PAN3 PAPD4 PATL1 PATL2 PDE12 PELO PNLDC1 PNRC1 PNRC2 RC3H1 RC3H2 RNPS1 SAMD4A SMG1
SMG5 SMG6 SMG7 SSB SUPV3L1 SWT1 TESK1 THRAP3 TTC37 UPF1 UPF2 UPF3A UPF3B WDR61 XRN2 ZCCHC11 ZCCHC6 ZCCHC7
